Organism: Macaca mulatta
Source: Gene Ontology annotations
Aspect: biological process
Evidence codes: IBA biological aspect of ancestor; IEA electronic annotation

Genes annotated directly (3):
- LLGL2: involved in, IBA; IEA
- LLGL1: involved in, IBA
- TEK (TEK receptor tyrosine kinase): involved in, IEA

Further genes annotated to more specific terms (15):
ABL1, ANKFN1, ARFGEF1, CDH5, CYRIB, DOCK8, GSN, KANK1, KIF20B, KRIT1, PLEKHG3, RAP1B, ROCK1, ROCK2, SHTN1

GO term: regulation of establishment or maintenance of cell polarity
Any process that modulates the frequency, rate or extent of the specification, formation or maintenance of anisotropic intracellular organization or cell growth patterns.
Identifier: GO:0032878
Parent terms: is a regulation of cellular process
Regulates: regulates establishment or maintenance of cell polarity
Child terms with annotated genes: regulation of establishment of cell polarity (15)
